embryonic abdominal segment
Drosophila melanogaster, FlyBase phenotype annotations (phenotypic class, or the anatomical structure affected)

Metameric subdivision of the embryonic abdomen.

Identifier: FBbt:00000172
Parent terms: is a abdominal segment; is a embryonic segment; part of embryonic abdomen
Child terms with annotated genes: abdominal tracheal primordium (2); embryonic abdominal dorsal sensory organ precursor cluster (8); embryonic abdominal lateral sensory organ precursor cluster (3); embryonic abdominal ventral sensory organ precursor cluster group (3); embryonic terminal segment (49); embryonic anterior abdominal segment (47); abdominal ventral acute muscle 1 founder cell (3); abdominal ventral acute muscle 2 founder cell (3); abdominal ventral acute muscle 3 founder cell (3); abdominal lateral oblique muscle 1 founder cell (3); abdominal ventral transverse muscle 1 founder cell (3)

Genes whose perturbation gives this phenotype (54):
- 3L-61-3 (3L-61-3): 3L-61-3<3L-61-3> (germline clone, maternal effect)
- Abd-B::Dfd: Abd-B::Dfd<ΔA.hs> (ectopic, heat sensitive) PMID:8625844
- Asx (Additional sex combs): Asx<unspecified> PMID:10850656
- baz (bazooka): baz<X-82> (germline clone, maternal effect) PMID:20152826
- bcd (bicoid): bcd<3R-103-18> (germline clone)
- brat (brain tumor): brat<k06028> PMID:11274060
- btd (buttonhead): btd<hs.PS> PMID:10830964
- btz (barentsz): btz<1> (maternal effect) PMID:17359300
- cad (caudal): cad<264> (germline clone, maternal effect)
- capu (cappuccino): capu<2> PMID:1516136; capu<1> PMID:1783295; capu<HK3> PMID:2070417; 4 more
- cic (capicua): cic<1> PMID:10652276
- cos (costa): cos<2R-183-20> (germline clone, maternal effect)
- csul (capsuleen): csul<P> PMID:12711540; csul<P> (maternal effect) PMID:17164419
- D (Dichaete): D<r11> PMID:9735360
- DCP1 (Decapping protein 1): DCP1<b53> (maternal effect) PMID:16678775
- didum (dilute class unconventional myosin): didum<unspecified> (germline clone, maternal effect) PMID:15166158
- exd (extradenticle): exd<1> (ventral) PMID:1976570
- fliI (flightless I): fliI<21> (germ-line clone) PMID:2499511
- fu (fused): fu<10C> PMID:3928800
- gl(1)83-27 (gl(1)83-27): gl(1)83-27<X-83-27> (germline clone, maternal effect)
- gl(2R)14-22: gl(2R)14-22<2R-14-22> (germline clone, maternal effect)
- gl(2R)2-11 (gl(2R)2-11): gl(2R)2-11<2R-2-11> (germline clone, maternal effect)
- gl(3R)53-6 (gl(3R)53-6): gl(3R)53-6<3R-53-6> (germline clone, maternal effect) PMID:15166158
- gt (giant): gt<X11> PMID:6437900; gt<X11> (gap) PMID:6437900
- hb (hunchback): hb<NRE2> (maternal effect) PMID:9660969; hb<bs23> (posterior) PMID:3100363; hb<b16> (posterior) PMID:3100363; 14 more
- hop (hopscotch): hop<X-139-3> (germline clone, maternal effect); hop<X-82-36> (germline clone, maternal effect); hop<X-170-25> (germline clone, maternal effect)
- Kr (Kruppel): Kr<9> PMID:3126398
- lilli (lilliputian): lilli<XS575> (germline clone) PMID:11171404
- lwr (lesswright): lwr<02858> PMID:9822580; lwr<107> PMID:9822580; lwr<118> PMID:9822580
- mh (maternal haploid): mh<1> (maternal effect) PMID:11237467
- Moe (Moesin): Moe<PL106> (non-rescuable maternal effect) PMID:12360288; Moe<PL54> (non-rescuable maternal effect) PMID:12360288
- nanos (nanos): nanos<BN> PMID:11060247; nanos<L7> PMID:11729158
- neb (nebbish): neb<TE20> (germline clone) PMID:9398441; neb<TE8> (germline clone) PMID:9398441; neb<TE2> (germline clone) PMID:9398441; 1 more
- osk (oskar): osk<S244A.S248A> PMID:23948254
- par-1 (par-1): par-1<k06323> PMID:10830165; par-1<k06323> PMID:10878812
- Pc (Polycomb): Pc<3> PMID:10850656
- pho (pleiohomeotic): pho<cv> (maternal effect) PMID:10850656
- Pka-R1 (Protein kinase, cAMP-dependent, regulatory subunit type 1): Pka-R1<18304> (germline clone, maternal effect) PMID:14993189
- Polr2B (RNA polymerase II subunit B): Polr2B<3R-92-38> (germline clone, maternal effect); Polr2B<3R-112-6> (germline clone, maternal effect)
- pum (pumilio): pum<FC8> PMID:9660969; pum<Msc> PMID:9660969; pum<680>; 2 more
- rl (rolled): rl<Su23> PMID:10511556
- rump (rumpelstiltskin): rump<1> PMID:18234721
- sbb (scribbler): sbb<6> (rescuable maternal effect) PMID:16624911
- Sce (Sex combs extra): Sce<1> PMID:12963114; Sce<1> (rescuable maternal effect) PMID:15147763
- spdo (sanpodo): spdo<C55> PMID:41122815
- spn-F (spn-F): spn-F<1> PMID:16540510
- Stat92E (Signal-transducer and activator of transcription protein at 92E): Stat92E<HJ> PMID:8608596; Stat92E<3R-105-5> (germline clone, maternal effect); Stat92E<3R-180-15> (germline clone, maternal effect)
- stau (staufen): stau<1> (non-rescuable maternal effect) PMID:28306055; stau<unspecified> (maternal effect) PMID:2492966
- tor (torso): tor<11D> (gap, heat sensitive) PMID:2554148; tor<11D> (maternal effect, heat sensitive) PMID:2492966; tor<11D> (heat sensitive) PMID:2554148; 1 more
- tud (tudor): tud<unspecified> (maternal effect) PMID:2492966; tud<C30> (maternal effect) PMID:16971472; tud<tux46> PMID:18234721; 3 more
- Ubx (Ultrabithorax): Ubx<9.22> PMID:15286786
- vas (vasa): vas<1> (non-rescuable maternal effect) PMID:28306055; vas<1> (maternal effect) PMID:2384213; vas<7> (maternal effect) PMID:2384213; 4 more
- vls (valois): vls<2> (non-rescuable maternal effect) PMID:28306055; vls<3> (maternal effect) PMID:2492966; vls<1> (maternal effect) PMID:2492966; 2 more
- wg (wingless): wg<rO727> PMID:8674417

Further genes annotated to more specific terms (51):
- abd-A (abdominal A)
- Abd-B (Abdominal B)
- Acsl (Acyl-CoA synthetase long-chain)
- alb (alberich)
- amos (absent MD neurons and olfactory sensilla)
- Apc2 (Adenomatous polyposis coli 2)
- brk (brinker)
- caly (calypso)
- chn (charlatan)
- cnk (connector enhancer of ksr)
- cri
- dome (domeless)
- dos (daughter of sevenless)
- en (engrailed)
- esc (extra sexcombs)
- fs(1)M3 (female sterile (1) M3)
- fs(1)N (female sterile (1) Nasrat)
- gcm (glial cells missing)
- ham (hamlet)
- hh (hedgehog)
- hth (homothorax)
- ix (intersex)
- kis (kismet)
- kni (knirps)
- lin (lines)
- odd (odd skipped)
- Pcl (Polycomblike)
- pdm2 (POU domain protein 2)
- psq (pipsqueak)
- Pten (Phosphatase and tensin homolog)
- put (punt)
- Raf (Raf oncogene)
- Ras85D (Ras oncogene at 85D)
- robo1 (roundabout 1)
- salm (spalt major)
- Shc (SHC-adaptor protein)
- shn (schnurri)
- sli (slit)
- sog (short gastrulation)
- swa (swallow)
- TBPH (TAR DNA-binding protein-43 homolog)
- tkv (thickveins)
- tll (tailless)
- trk (trunk)
- tsl (torso-like)
- ttf (tintenfisch)
- upd1 (unpaired 1)
- upd3 (unpaired 3)
- vvl (ventral veins lacking)
- X-162-11 (X-162-11)
- X-200-22 (X-200-22)
